Compound: CORDYCEPIN
Species: Homo sapiens
Database: DGIdb

Targets (5):
- PRIM1 (DNA primase subunit 1): NCI
- DNTT (DNA nucleotidylexotransferase): TdgClinicalTrial
- GCG (glucagon): NCI
- CCNA2 (cyclin A2): NCI
- ADA (adenosine deaminase): DTC
